Gene set: PMC7471622-mmc5.xlsx-down Wih Age NB adult-Unnamed 2
Species: Homo sapiens
Database: Enrichr library Rummagene signatures
Study: PMC7471622
Set type: gene sets mined from supplementary tables of open-access papers
Resource: https://rummagene.com/

Labelled down (73):
AFMID ANO6 ANXA2 ANXA2P2 ATP1B1 B4GALT1 CA2 CAV2 CCDC167 CD44 CFTR CLDN1 CNN3 CXCL1 CXCL2 CXCL3 CXCL5 CXCL6 DSC2 ENG FAM3B FRMD8 FRMD8P1 FXYD2 GBP1
GBP2 GBP3 HOMER2 ITGA5 KRT19 KRTCAP3 LAD1 LAMB3 LAMC2 LDAF1 LDHA LGALS3 LMO7 MAP4K4 MT1X MT2A MYL12A MYL12B NCOA7 NECTIN4 NME7 NOTCH2 PDLIM3 PIK3AP1 PLPP2
PPIC PROM1 RBP1 RPL39L S100A11 S100A13 S100A14 S100A16 S100A6 SH3BGRL3 SLC15A1 SLC28A3 SLC38A1 ST14 TFPI2 TGIF1 TM4SF1 TMSB10 TNFAIP2 TRPC4AP TSPAN8 TSPO VNN1
